Compound: TEGOPRAZAN
Species: Homo sapiens
Database: Probes & Drugs

Targets (10):
- ATP4A (ATPase H+/K+ transporting subunit alpha): inhibitor; biochemical pActivity 6.28
- ATP1A1 (ATPase Na+/K+ transporting subunit alpha 1): inhibitor
- ATP1B3 (ATPase Na+/K+ transporting subunit beta 3): inhibitor
- ATP1B1 (ATPase Na+/K+ transporting subunit beta 1): inhibitor
- FXYD2 (FXYD domain containing ion transport regulator 2): inhibitor
- ATP1A3 (ATPase Na+/K+ transporting subunit alpha 3): inhibitor
- ATP4B (ATPase H+/K+ transporting subunit beta): blocker; drug target
- ATP1A2 (ATPase Na+/K+ transporting subunit alpha 2): inhibitor
- ATP1A4 (ATPase Na+/K+ transporting subunit alpha 4): inhibitor
- ATP1B2 (ATPase Na+/K+ transporting subunit beta 2): inhibitor
